# 3-Methylglutaconic Aciduria Type I

Organism: Homo sapiens
Source: SMPDB, Enrichment Map gene sets

Genes (28):
- BCKDHA (branched chain keto acid dehydrogenase E1 subunit alpha)
- MCCC2 (methylcrotonyl-CoA carboxylase subunit 2)
- ACADM (acyl-CoA dehydrogenase medium chain)
- ALDH2 (aldehyde dehydrogenase 2 family member)
- HMGCL (3-hydroxy-3-methylglutaryl-CoA lyase)
- AUH (AU RNA binding methylglutaconyl-CoA hydratase)
- DLD (dihydrolipoamide dehydrogenase)
- ACADSB (acyl-CoA dehydrogenase short/branched chain)
- HIBADH (3-hydroxyisobutyrate dehydrogenase)
- ALDH6A1 (aldehyde dehydrogenase 6 family member A1)
- ECHS1 (enoyl-CoA hydratase, short chain 1)
- DBT (dihydrolipoamide branched chain transacylase E2)
- ACAT1 (acetyl-CoA acetyltransferase 1)
- IVD (isovaleryl-CoA dehydrogenase)
- AOX1 (aldehyde oxidase 1)
- ACADS (acyl-CoA dehydrogenase short chain)
- HMGCS2 (3-hydroxy-3-methylglutaryl-CoA synthase 2)
- BCKDHB (branched chain keto acid dehydrogenase E1 subunit beta)
- ABAT (4-aminobutyrate aminotransferase)
- PCCB (propionyl-CoA carboxylase subunit beta)
- MCCC1 (methylcrotonyl-CoA carboxylase subunit 1)
- ACAD8 (acyl-CoA dehydrogenase family member 8)
- OXCT1 (3-oxoacid CoA-transferase 1)
- PCCA (propionyl-CoA carboxylase subunit alpha)
- HSD17B10 (hydroxysteroid 17-beta dehydrogenase 10)
- HIBCH (3-hydroxyisobutyryl-CoA hydrolase)
- ACAA2 (acetyl-CoA acyltransferase 2)
- BCAT1 (branched chain amino acid transaminase 1)

Identifier: SMP0000139
